Meesmann corneal dystrophy 1
Homo sapiens, Alliance of Genome Resources disease annotations

A Messmann corneal dystrophy that is characterized by the presence of multitudinous microcysts within the anterior epithelium and that has material basis in heterozygous mutation in the KRT12 gene on chromosome 17q21.

Identifier: DOID:0080670
Synonyms: MECD1
Parent terms: is a autosomal dominant disease; is a Meesmann corneal dystrophy
Evidence codes: IAGP association of genotype and phenotype

Associated genes (1):
- KRT12 (keratin 12): implicated, IAGP
